oocyte stage II
Danio rerio, FishEnrichr library Phenotype GeneRIF Predicted zscore

Set type: genes predicted for the term from their co-expression with genes already linked to it

Genes (87):
- ahctf1 (AT-hook containing transcription factor 1)
- ahi1 (Abelson helper integration site 1)
- aldh1a2 (aldehyde dehydrogenase 1 family, member A2)
- aspm (assembly factor for spindle microtubules)
- aurka (aurora kinase A)
- bmb (brambleberry)
- bmi1a (BMI1 proto-oncogene, polycomb ring finger a)
- bmp15 (bone morphogenetic protein 15)
- brca2 (BRCA2 DNA repair associated)
- buc (bucky ball)
- ca15b (carbonic anhydrase 15b)
- caprin2 (caprin family member 2)
- casp2 (caspase 2, apoptosis-related cysteine peptidase)
- cdk2 (cyclin dependent kinase 2)
- cdkl1 (cyclin dependent kinase like 1 (CDC2 related kinase))
- cep72 (centrosomal protein 72)
- cetn4 (centrin 4)
- cfap53 (cilia and flagella associated protein 53)
- cfl1l (cofilin 1 (non-muscle), like)
- cftr (CF transmembrane conductance regulator)
- cnp (2',3'-cyclic nucleotide 3' phosphodiesterase)
- col10a1a (collagen, type X, alpha 1a)
- creb3l2 (cAMP responsive element binding protein 3 like 2)
- cyp11a1.1 (cytochrome P450 family 11 subfamily A member 1, tandem duplicate 1)
- cyp11a1.2 (cytochrome P450 family 11 subfamily A member 1, tandem duplicate 2)
- cyp19a1a (cytochrome P450 family 19 subfamily A member 1a)
- daw1 (dynein assembly factor with WD repeats 1)
- dazl (deleted in azoospermia like)
- dmrt1 (doublesex and mab-3 related transcription factor 1)
- dnaaf4 (dynein axonemal assembly factor 4)
- drc4 (dynein regulatory complex subunit 4)
- dtl (denticleless E3 ubiquitin protein ligase adapter)
- ehd1b (EH domain containing 1b)
- elavl2 (ELAV like RNA binding protein 2)
- epcam (epithelial cell adhesion molecule)
- esco2 (establishment of sister chromatid cohesion N-acetyltransferase 2)
- fdx1b (ferredoxin 1b)
- foxj1a (forkhead box J1a)
- gapdh (glyceraldehyde-3-phosphate dehydrogenase)
- gdf3 (growth differentiation factor 3)
- gsdf (gonadal somatic cell derived factor)
- hells (helicase, lymphoid specific)
- hmmr (hyaluronan mediated motility receptor)
- ift56 (intraflagellar transport 56)
- irag2 (inositol 1,4,5-triphosphate receptor associated 2)
- itga6b (integrin subunit alpha 6b)
- jmjd6 (jumonji domain containing 6, arginine demethylase and lysine hydroxylase)
- kif11 (kinesin family member 11)
- kif17 (kinesin family member 17)
- lnx2b (ligand of numb-protein X 2b)
- mid1ip1l (MID1 interacting protein 1, like)
- mkks (MKKS centrosomal shuttling protein)
- mmp14a (matrix metallopeptidase 14a (membrane-inserted))
- mmp14b (matrix metallopeptidase 14b (membrane-inserted))
- mmp9 (matrix metallopeptidase 9)
- mt2 (metallothionein 2)
- myh9a (myosin, heavy chain 9a, non-muscle)
- ncaph (non-SMC condensin I complex, subunit H)
- ninl (ninein-like)
- ntn4 (netrin 4)
- nus1 (NUS1 dehydrodolichyl diphosphate synthase subunit)
- nusap1 (nucleolar and spindle associated protein 1)
- p2rx4a (purinergic receptor P2X, ligand-gated ion channel, 4a)
- pgr (progesterone receptor)
- pitpnaa (phosphatidylinositol transfer protein, alpha a)
- piwil1 (piwi-like RNA-mediated gene silencing 1)
- plk1 (polo-like kinase 1 (Drosophila))
- prmt6 (protein arginine methyltransferase 6)
- prok2 (prokineticin 2)
- pth1a (parathyroid hormone 1a)
- racgap1 (Rac GTPase activating protein 1)
- rnf213a (ring finger protein 213a)
- rtn4a (reticulon 4a)
- runx2b (RUNX family transcription factor 2b)
- ruvbl2 (RuvB-like AAA ATPase 2)
- sass6 (SAS-6 centriolar assembly protein)
- slc25a25a (solute carrier family 25 member 25a)
- slc2a10 (solute carrier family 2 member 10)
- smn1 (survival of motor neuron 1, telomeric)
- smyd5 (SMYD family member 5)
- st14a (ST14 transmembrane serine protease matriptase a)
- stk36 (serine/threonine kinase 36 (fused homolog, Drosophila))
- sycp1 (synaptonemal complex protein 1)
- top2a (DNA topoisomerase II alpha)
- zar1 (zygote arrest 1)
- zp2.5 (zona pellucida glycoprotein 2, tandem duplicate 5)
- zp3 (zona pellucida glycoprotein 3)
